# DAP12 signaling

Organism: Homo sapiens
Source: Harmonizome dataset Reactome Pathways 2014
Set type: pathway

Genes (164):
ADCY3, TNRC6C, AGO1, PIK3CD, FGF2, FGF18, PDGFRA, HLA-E, PDE1C, CD86, GRB2, VAV2, ERBB4, PDGFA, BTC, RAC1, EGFR, B2M, TNRC6A, PIK3R1, GRK2, FGF1, GRAP2, PTPN11, FGF9,
NR4A1, PDGFRB, HBEGF, ERBB2, TRAT1, CALM1, PRKACG, CD80, FGFR1, RAF1, PDGFB, MIR26A2, MDM2, THEM4, PRKAR1B, FGF17, FYN, AGO2, ADCY4, KL, ADCY2, PDE1B, RICTOR, LCK, NRG4,
TRIB3, FGFR4, FGF19, PRKAR2B, TREM2, FGFR3, PRKACB, PLCG1, FGF6, FGFR2, TNRC6B, PIK3CB, ADCY8, PLCG2, FGF7, VAV1, ADCY9, AKT2, PRKCA, BAD, MAP2K1, ITPR3, CHUK, KLRD1, FRS2,
AKT3, TSC2, CDKN1B, FGF5, GAB1, KLB, CREB1, SHC1, KIT, FGF10, SOS1, ADCY1, PIK3R3, PDPK1, CD19, IL6, KLRC2, LAT, MIR26A1, TYROBP, NRAS, PRKCD, AKT1S1, NRG1, PRKAR1A,
RPS6KB2, AKT1, ADCY7, ITPR2, KLRK1, PIK3R2, SYK, PIK3CA, HRAS, PRKCE, CASP9, IL6R, PRKAR2A, PHLPP2, CDKN1A, KITLG, YWHAB, FGF20, AGO3, PTEN, ITPR1, MAPKAP1, FGF8, JAK2, MAP2K2,
EREG, LCP2, FOXO3, GSK3B, FOXO1, MAPK1, FOXO4, CDK1, PDE1A, NRG3, ADCY6, FGF22, FGF3, PRKACA, GSK3A, VAV3, FGF23, EGF, IL6ST, FGF16, MAPK3, ADCY5, MLST8, AGO4, FGF4,
IRS2, CAMK4, MOV10, MTOR, BTK, KRAS, ERBB3, JAK1, PHLPP1, TYK2, IRS1, CD28, NRG2, PRKCG

Link: http://www.reactome.org/PathwayBrowser/#/R-HSA-2424491
